sulfur amino acid biosynthetic process
Rattus norvegicus, Gene Ontology annotations

The chemical reactions and pathways resulting in the formation of amino acids containing sulfur.

Identifier: GO:0000097
Synonyms: sulfur amino acid anabolism; sulfur amino acid biosynthesis; sulfur amino acid formation; sulfur amino acid synthesis; sulphur amino acid biosynthesis; sulphur amino acid biosynthetic process
Parent terms: is a sulfur amino acid metabolic process; is a sulfur compound biosynthetic process; is a carboxylic acid biosynthetic process
Child terms with annotated genes: L-cysteine biosynthetic process (3); L-methionine biosynthetic process (8)
Aspect: biological process
Evidence codes: ISO sequence orthology

Genes annotated directly (1):
- Cacna1a (calcium voltage-gated channel subunit alpha1 A): acts upstream of or within, ISO

Further genes annotated to more specific terms (11):
- Bhmt (betaine-homocysteine S-methyltransferase)
- Bhmt2 (betaine-homocysteine S-methyltransferase 2)
- Cbs (cystathionine beta synthase)
- Cth (cystathionine gamma-lyase)
- Ggt1 (gamma-glutamyltransferase 1)
- Mthfd1 (methylenetetrahydrofolate dehydrogenase, cyclohydrolase and formyltetrahydrofolate synthetase 1)
- Mthfd1-ps1 (methylenetetrahydrofolate dehydrogenase, cyclohydrolase and formyltetrahydrofolate synthetase 1, pseudogene 1)
- Mthfr (methylenetetrahydrofolate reductase)
- Mtr (5-methyltetrahydrofolate-homocysteine methyltransferase)
- Mtrr (5-methyltetrahydrofolate-homocysteine methyltransferase reductase)
- Nit2 (nitrilase family, member 2)
